ERG
Homo sapiens, miEAA, miRTarBase mature

microRNAs (5):
hsa-miR-133b hsa-miR-145-5p hsa-miR-30a-5p hsa-miR-30b-3p hsa-miR-30b-5p
